Compounds and their targets, DrugCentral
Organism: Canis lupus familiaris

mifepristone: Glucocorticoid receptor (NR3C1; pIC50 7.7; nuclear hormone receptor)
ranolazine: Voltage-gated sodium channel Nav1.5 cardiac isoform (SCN5A; pIC50 5.16; unclassified)
vibegron: Beta-3 adrenergic receptor (ADRB3; pEC50 7.96; gpcr)
